regulation of bile acid metabolic process (GO:1904251)
Rattus norvegicus, miEAA, GO Annotations indirect mature

microRNAs (1):
- rno-miR-193b-3p
